Organism: Rattus norvegicus
Source: Gene Ontology annotations
Aspect: biological process
Evidence codes: ISO sequence orthology

Genes annotated directly (4):
- Prkaca (protein kinase cAMP-activated catalytic subunit alpha): involved in, ISO
- Pfkfb1 (6-phosphofructo-2-kinase/fructose-2,6-biphosphatase 1): involved in, ISO
- Slc4a1 (solute carrier family 4 member 1 (Diego blood group)): acts upstream of or within, ISO
- Ppp2ca (protein phosphatase 2 catalytic subunit alpha): involved in, ISO

GO term: negative regulation of glycolytic process through fructose-6-phosphate
Any process that stops, prevents or reduces the frequency, rate or extent of glycolytic process through fructose-6-phosphate.
Identifier: GO:1904539
Synonyms: down regulation of glycolysis through fructose-6-phosphate; down regulation of glycolytic process through fructose-6-phosphate; down-regulation of glycolysis through fructose-6-phosphate; down-regulation of glycolytic process through fructose-6-phosphate; downregulation of glycolysis through fructose-6-phosphate; downregulation of glycolytic process through fructose-6-phosphate
Parent terms: is a negative regulation of glycolytic process
Regulates: negatively regulates glycolytic process through fructose-6-phosphate
